Organism: Homo sapiens
Source: Harmonizome dataset GO Biological Process Annotations 2015
Set type: biological process

Genes (36):
ACSL3, AMBRA1, APOC2, CCL19, CCL21, CCR7, CD81, CDC42, EPHA8, FABP3, FGF2, FGFR3, FGR, FLT1, FLT3, HTR2A, HTR2B, HTR2C, IRS1, KIT, LYN, NOD2, PDGFB, PDGFRA, PDGFRB,
PRKCD, PTK2, PTK2B, RAC1, SRC, STOML2, TEK, TGFB1, VAV2, VAV3, ZP3

Gene set: positive regulation of phospholipid metabolic process
Any process that activates or increases the frequency, rate or extent of phospholipid metabolic process. (Gene Ontology, GO_1903727)
Link: http://amigo.geneontology.org/amigo/term/GO:1903727
